Gene list: PMC3728595-srep02327-s1.pdf-1623-MAML3 DBP DBP
Species: Homo sapiens
Database: Enrichr library Rummagene transcription factors
Study: PMC3728595
Set type: gene sets mined from supplementary tables of open-access papers
Resource: https://rummagene.com/

Genes (33):
AFMID, AIFM3, ASGR1, ATG7, CACNA2D3, CCDC9B, CLEC12B, EVI5, GCNT1, GUCY1B1, HGF, HOMER3, ITGAV, ITSN1, JDP2, KCNC3, KCTD21, MAP3K8, MILR1, MMP17, NOPCHAP1, NRG1, NUDT19, P2RY12, RAB34,
RETN, RSAD2, SIRAL1, SLC4A8, SLITRK4, SPRED2, TMED8, UBTD1
